collagen receptor activity
Rattus norvegicus, Gene Ontology annotations

Combining with a collagen and transmitting the signal from one side of the membrane to the other to initiate a change in cell activity.

Identifier: GO:0038064
Synonyms: transmembrane collagen receptor activity
Parent terms: is a transmembrane signaling receptor activity
Child terms with annotated genes: protein tyrosine kinase collagen receptor activity (2)
Aspect: molecular function
Evidence codes: IEA electronic annotation; ISO sequence orthology

Genes annotated directly (4):
- Gp6 (glycoprotein 6): enables, IEA; ISO
- Itga11 (integrin subunit alpha 11): enables, ISO
- Itga2 (integrin subunit alpha 2): enables, IEA; ISO
- Oscar (osteoclast associated Ig-like receptor): enables, ISO

Further genes annotated to more specific terms (2):
- Ddr1 (discoidin domain receptor tyrosine kinase 1)
- Ddr2 (discoidin domain receptor tyrosine kinase 2)
